Organism: Mus musculus
Source: miEAA, miRPathDB GO Biological process mature

microRNAs (2):
mmu-miR-1932 mmu-miR-450a-5p

microRNA set: spindle assembly
